Rag2 (recombination activating gene 2) (part 4 of 4)
Mus musculus, TFLink, small- and large-scale evidence

Targets, continued:
Sirpd, Sirt1, Sirt2, Sirt3, Sirt4, Sirt6, Sirt7, Sit1, Siva1, Six1, Six5, Ska1, Ska2, Ska3, Skap1, Skap2, Ski, Skic2, Skic3, Skic8, Skil, Skor1, Skp1, Skp2, Sla,
Sla2, Slain1, Slain2, Slamf1, Slamf6, Slamf7, Slamf9, Slbp, Slc10a3, Slc10a5, Slc10a7, Slc11a2, Slc12a2, Slc12a4, Slc12a5, Slc12a6, Slc12a9, Slc13a4, Slc13a5, Slc14a1, Slc15a3, Slc15a4, Slc15a5, Slc16a1, Slc16a10,
Slc16a11, Slc16a13, Slc16a2, Slc16a3, Slc16a5, Slc16a6, Slc17a5, Slc17a9, Slc18a1, Slc18a2, Slc18b1, Slc19a1, Slc19a2, Slc1a1, Slc1a2, Slc1a3, Slc1a4, Slc1a5, Slc20a1, Slc20a2, Slc22a15, Slc22a17, Slc22a21, Slc22a23, Slc22a4,
Slc22a5, Slc23a2, Slc23a4, Slc25a1, Slc25a10, Slc25a11, Slc25a12, Slc25a13, Slc25a14, Slc25a15, Slc25a16, Slc25a17, Slc25a19, Slc25a20, Slc25a22, Slc25a23, Slc25a24, Slc25a25, Slc25a26, Slc25a27, Slc25a28, Slc25a29, Slc25a3, Slc25a30, Slc25a32,
Slc25a33, Slc25a35, Slc25a36, Slc25a38, Slc25a39, Slc25a4, Slc25a40, Slc25a42, Slc25a43, Slc25a44, Slc25a45, Slc25a46, Slc25a5, Slc25a51, Slc25a53, Slc26a11, Slc26a2, Slc26a6, Slc26a8, Slc27a2, Slc27a3, Slc27a4, Slc27a6, Slc28a2, Slc29a1,
Slc29a2, Slc29a3, Slc2a1, Slc2a12, Slc2a13, Slc2a3, Slc2a4, Slc2a6, Slc2a8, Slc2a9, Slc30a1, Slc30a2, Slc30a3, Slc30a4, Slc30a5, Slc30a6, Slc30a7, Slc30a9, Slc31a1, Slc31a2, Slc33a1, Slc33a2, Slc35a1, Slc35a2, Slc35a3,
Slc35a4, Slc35a5, Slc35b1, Slc35b2, Slc35b3, Slc35b4, Slc35c1, Slc35d1, Slc35d2, Slc35d3, Slc35e1, Slc35e2, Slc35e3, Slc35e4, Slc35f3, Slc35f5, Slc35f6, Slc35g1, Slc35g3, Slc35h1, Slc36a1, Slc36a4, Slc37a1, Slc37a2, Slc37a3,
Slc37a4, Slc38a1, Slc38a10, Slc38a12, Slc38a2, Slc38a5, Slc38a6, Slc38a7, Slc38a9, Slc39a1, Slc39a10, Slc39a11, Slc39a13, Slc39a14, Slc39a3, Slc39a6, Slc39a7, Slc39a8, Slc39a9, Slc3a2, Slc40a1, Slc41a1, Slc41a2, Slc41a3, Slc43a1,
Slc43a2, Slc43a3, Slc44a1, Slc44a4, Slc45a3, Slc45a4, Slc46a3, Slc47a1, Slc48a1, Slc49a4, Slc4a1, Slc4a11, Slc4a1ap, Slc4a2, Slc4a7, Slc4a8, Slc50a1, Slc52a2, Slc52a3, Slc5a11, Slc5a3, Slc5a5, Slc5a6, Slc5a9, Slc60a1,
Slc60a2a, Slc60a2b, Slc61a1, Slc66a1, Slc66a2, Slc66a3, Slc67a2, Slc68a1, Slc68a2, Slc6a19, Slc6a20a, Slc6a21, Slc6a6, Slc6a8, Slc6a9, Slc71a2, Slc72a1, Slc75a1, Slc7a1, Slc7a11, Slc7a4, Slc7a5, Slc7a6, Slc7a6os, Slc7a7,
Slc7a8, Slc8b1, Slc9a1, Slc9a2, Slc9a5, Slc9a6, Slc9a7, Slc9a8, Slc9a9, Slc9b2, Slc9d1, Slco3a1, Slco4a1, Slco4c1, Slco5a1, Slf1, Slf2, Slfn2, Slfn3, Slfn5, Slfn8, Slfn9, Slirp, Slit1, Slit2,
Slit3, Slk, Slmap, Slpi, Sltm, Slu7, Slx1b, Slx4, Slx4ip, Slx9, Smad1, Smad2, Smad3, Smad4, Smad5, Smad6, Smad7, Smagp, Smap1, Smap2, Smarca1, Smarca4, Smarca5, Smarcad1, Smarcal1,
Smarcb1, Smarcc1, Smarcc2, Smarcd1, Smarcd2, Smarcd3, Smarce1, Smc1a, Smc2, Smc3, Smc4, Smc5, Smc6, Smchd1, Smcr8, Smdt1, Smg1, Smg5, Smg6, Smg7, Smg8, Smg9, Smim1, Smim10l1, Smim10l2a,
Smim11, Smim12, Smim13, Smim14, Smim17, Smim19, Smim20, Smim24, Smim26, Smim29, Smim30, Smim33, Smim41, Smim45, Smim5, Smim7, Smim8, Smn1, Smndc1, Smo, Smox, Smpd1, Smpd2, Smpd3, Smpd4,
Smpd5, Smpdl3b, Sms, Smtn, Smu1, Smurf1, Smurf2, Smyd1, Smyd2, Smyd3, Smyd4, Smyd5, Snai1, Snai3, Snap23, Snap29, Snap47, Snap91, Snapc1, Snapc2, Snapc3, Snapc4, Snapc5, Snapin, Snca,
Snd1, Sned1, Snf8, Snhg16, Snip1, Snn, Snrk, Snrnp200, Snrnp25, Snrnp27, Snrnp35, Snrnp40, Snrnp48, Snrnp70, Snrpa, Snrpa1, Snrpb, Snrpb2, Snrpc, Snrpd1, Snrpd2, Snrpd3, Snrpe, Snrpf, Snrpg,
Sntb1, Sntb2, Snu13, Snupn, Snw1, Snx1, Snx10, Snx11, Snx12, Snx13, Snx14, Snx15, Snx16, Snx17, Snx18, Snx19, Snx2, Snx20, Snx21, Snx24, Snx25, Snx27, Snx29, Snx3, Snx30,
Snx31, Snx32, Snx33, Snx4, Snx5, Snx6, Snx7, Snx8, Snx9, Soat1, Soat2, Sobp, Socs1, Socs2, Socs3, Socs4, Socs5, Socs6, Socs7, Sod1, Sod2, Sod3, Son, Sorbs1, Sorbs2,
Sorcs2, Sord, Sorl1, Sort1, Sos1, Sos2, Sowaha, Sowahc, Sox12, Sox13, Sox30, Sox4, Sox5, Sox6, Sox8, Sp1, Sp100, Sp110, Sp2, Sp3, Sp4, Sp6, Sp7, Sp9, Spa17,
Spaca1, Spaca6, Spaca9, Spag1, Spag16, Spag4, Spag5, Spag6, Spag7, Spag8, Spag9, Spart, Spast, Spata1, Spata13, Spata17, Spata18, Spata2, Spata20, Spata24, Spata2l, Spata3, Spata31e2, Spata32, Spata33,
Spata6, Spata6l, Spata7, Spats1, Spats2, Spats2l, Spc24, Spc25, Spcs1, Spcs2, Spdl1, Spdya, Spdye4b, Specc1, Specc1l, Spef1, Spef1l, Spef2, Spg11, Spg21, Spg7, Sphk1, Sphk2, Spi1, Spice1,
Spin1, Spin2c, Spin4, Spindoc, Spink10, Spink6, Spint2, Spire2, Spmap2l, Spmip7, Spn, Spns1, Spns2, Spns3, Spo11, Spon1, Spop, Spopl, Spout1, Sppl2a, Sppl2b, Sppl3, Spr, Spred1, Spred2,
Spred3, Spring1, Sprtn, Spry1, Spry2, Spry4, Spryd3, Spryd4, Spryd7, Spsb1, Spsb2, Spsb3, Spsb4, Sptan1, Sptb, Sptbn1, Sptbn4, Sptlc1, Sptlc2, Sptssa, Spty2d1, Spx, Spz1, Sqle, Sqor,
Sqstm1, Sra1, Srbd1, Src, Srcap, Srcin1, Srd5a1, Srd5a3, Srebf1, Srebf2, Srek1ip1, Srf, Srfbp1, Srgap1, Srgap2, Srgap3, Srgn, Sri, Srl, Srm, Srp14, Srp19, Srp68, Srp72, Srp9,
Srpk1, Srpk2, Srpk3, Srpra, Srr, Srrd, Srrm1, Srrm2, Srrm3, Srrt, Srsf1, Srsf10, Srsf11, Srsf12, Srsf2, Srsf3, Srsf4, Srsf5, Srsf6, Srsf7, Srsf9, Srxn1, Ss18, Ss18l1, Ss18l2,
Ssb, Ssbp1, Ssbp2, Ssbp3, Ssbp4, Ssc4d, Ssh1, Ssh2, Ssh3, Ssmem1, Ssna1, Ssr1, Ssr2, Ssr3, Ssr4, Ssrp1, Sstr2, Ssu72, Ssx2ip, St13, St14, St3gal2, St3gal3, St3gal4, St3gal5,
St3gal6, St6gal1, St6galnac3, St6galnac4, St6galnac6, St7, St7l, St8sia1, St8sia2, St8sia4, St8sia6, Stac2, Stag1, Stag2, Stag3, Stam, Stam2, Stambp, Stambpl1, Stap1, Stap2, Stard10, Stard13, Stard3, Stard3nl,
Stard4, Stard5, Stard6, Stard7, Stard8, Stard9, Stat3, Stat5a, Stat5b, Stat6, Stau1, Stau2, Stbd1, Steap1, Steap3, Steap4, Stil, Stim1, Stim2, Stimate, Sting1, Stip1, Stk10, Stk11, Stk11ip,
Stk16, Stk17b, Stk24, Stk25, Stk26, Stk3, Stk32c, Stk35, Stk36, Stk38, Stk38l, Stk39, Stk4, Stk40, Stkld1, Stmn1, Stn1, Stom, Stoml1, Stoml2, Ston1, Ston2, Stox1, Stpg1, Stpg2,
Strada, Stradb, Strap, Strbp, Strip1, Strip2, Strn, Strn3, Strn4, Stt3a, Stt3b, Stub1, Stum, Stx11, Stx12, Stx16, Stx17, Stx18, Stx1a, Stx2, Stx3, Stx4a, Stx5a, Stx6, Stx7,
Stx8, Stxbp1, Stxbp2, Stxbp3, Stxbp4, Stxbp5, Styk1, Styx, Styxl1, Sub1, Sucla2, Suclg1, Suclg2, Suco, Suds3, Sufu, Sugct, Sugp1, Sugp2, Sugt1, Sulf2, Sult2b1, Sult6b1, Sumf1, Sumo1,
Sumo2, Sumo3, Sun1, Sun2, Suox, Supt16, Supt20, Supt3, Supt4a, Supt5, Supt6, Supt7l, Supv3l1, Surf1, Surf2, Surf4, Surf6, Susd1, Susd3, Susd4, Susd6, Suv39h1, Suv39h2, Suz12, Sv2a,
Sv2b, Svbp, Svil, Svip, Swap70, Swi5, Swsap1, Swt1, Syap1, Syce2, Syde1, Syde2, Syf2, Syk, Sympk, Syn1, Syn2, Syn3, Sync, Syncrip, Syndig1l, Syne1, Syne2, Syne3, Syngap1,
Syngr1, Syngr2, Syngr4, Synj1, Synj2, Synj2bp, Synm, Synpo, Synrg, Syp, Sypl1, Sypl2, Sys1, Syt11, Syt13, Syt14, Syt2, Syt3, Syt7, Sytl1, Syvn1, Szrd1, Szt2, Tab1, Tab2,
Tab3, Tac4, Tacc1, Tacc2, Tacc3, Taco1, Tacstd2, Tada1, Tada2a, Tada2b, Tada3, Taf1, Taf10, Taf11, Taf12, Taf13, Taf15, Taf1a, Taf1b, Taf1d, Taf3, Taf4, Taf4b, Taf5, Taf5l,
Taf6, Taf6l, Taf7, Taf8, Taf9, Taf9b, Tafa2, Tafa3, Tagap, Tagap1, Tagln2, Tagln3, Tal1, Taldo1, Tamalin, Tamm41, Tanc1, Tanc2, Tango2, Tango6, Tank, Taok1, Taok2, Taok3, Tap1,
Tap2, Tapbp, Tapbpl, Tapt1, Tarbp1, Tarbp2, Tardbp, Tars1, Tars2, Tars3, Tas1r1, Tasor, Tasor2, Tasp1, Tatdn1, Tatdn2, Tatdn3, Tax1bp1, Tax1bp3, Taz, Tbc1d1, Tbc1d10a, Tbc1d10b, Tbc1d10c, Tbc1d12,
Tbc1d13, Tbc1d14, Tbc1d15, Tbc1d16, Tbc1d17, Tbc1d19, Tbc1d2, Tbc1d20, Tbc1d22a, Tbc1d22b, Tbc1d23, Tbc1d24, Tbc1d25, Tbc1d2b, Tbc1d31, Tbc1d32, Tbc1d4, Tbc1d5, Tbc1d7, Tbc1d8, Tbc1d8b, Tbc1d9, Tbc1d9b, Tbca, Tbcb,
Tbcc, Tbccd1, Tbcd, Tbce, Tbcel, Tbck, Tbk1, Tbkbp1, Tbl1x, Tbl1xr1, Tbl2, Tbl3, Tbp, Tbpl1, Tbpl2, Tbrg1, Tbrg4, Tbx19, Tbx21, Tbxa2r, Tbxas1, Tc2n, Tcaim, Tcam1, Tcea1,
Tcea2, Tceal1, Tceal8, Tceal9, Tceanc, Tceanc2, Tcerg1, Tcf12, Tcf19, Tcf20, Tcf24, Tcf25, Tcf3, Tcf4, Tcf7, Tcf7l2, Tchp, Tcirg1, Tcn2, Tcof1, Tcp1, Tcp11, Tcp11l1, Tcp11l2, Tcstv6a,
Tcta, Tctn1, Tctn3, Tdg, Tdh, Tdp1, Tdp2, Tdrd3, Tdrd5, Tdrd7, Tdrkh, Tdrp, Tead2, Tead3, Tec, Tecpr1, Tecpr2, Tecr, Tedc1, Tedc2, Teddm2, Tef, Tefm, Telo2, Ten1,
Tenm3, Tenm4, Tent2, Tent4a, Tent4b, Tent5a, Tent5b, Tent5c, Tent5d, Tep1, Tepsin, Terb1, Terf1, Terf2, Terf2ip, Tert, Tes, Tesc, Tesk1, Tesk2, Tesmin, Tespa1, Tet1, Tet2, Tet3,
Tex10, Tex14, Tex15, Tex2, Tex22, Tex26, Tex261, Tex264, Tex30, Tex9, Tfam, Tfap4, Tfb1m, Tfb2m, Tfcp2, Tfcp2l1, Tfdp1, Tfdp2, Tfe3, Tfeb, Tfg, Tfip11, Tfpi, Tfpt, Tfr2,
Tfrc, Tg, Tgds, Tgfa, Tgfb1, Tgfb1i1, Tgfb2, Tgfb3, Tgfbr1, Tgfbr2, Tgfbr3, Tgfbrap1, Tgif1, Tgif2, Tgm2, Tgm7, Tgoln1, Tgs1, Tgtp1, Tgtp2, Tha1, Thada, Thap1, Thap11, Thap12,
Thap2, Thap3, Thap4, Thap7, Thbd, Thbs1, Thbs3, Them4, Them6, Themis, Themis2, Thg1l, Thnsl1, Thnsl2, Thoc1, Thoc2, Thoc2l, Thoc3, Thoc6, Thoc7, Thop1, Thra, Thrap3, Thrb, Thsd1,
Thtpa, Thumpd1, Thumpd2, Thumpd3, Thyn1, Tia1, Tial1, Tiam1, Tiam2, Ticam1, Ticrr, Tifa, Tifab, Tigar, Tigd2, Tigd3, Tigd4, Tigd5, Timcc, Timeless, Timm10, Timm10b, Timm13, Timm17a, Timm17b,
Timm21, Timm22, Timm23, Timm29, Timm44, Timm50, Timm8a1, Timm8b, Timm9, Timmdc1, Tinf2, Tiparp, Tipin, Tiprl, Tirap, Tjp1, Tjp2, Tjp3, Tk1, Tk2, Tkfc, Tkt, Tlcd1, Tlcd2, Tlcd3a,
Tlcd4, Tldc2, Tle1, Tle2, Tle3, Tle4, Tle5, Tle6, Tlk1, Tlk2, Tln1, Tlnrd1, Tlr1, Tlr12, Tlr3, Tlr4, Tlr5, Tlr6, Tlr9, Tm2d1, Tm2d2, Tm2d3, Tm4sf5, Tm6sf1, Tm7sf2,
Tm7sf3, Tm9sf1, Tm9sf2, Tm9sf3, Tm9sf4, Tma16, Tma7, Tmbim1, Tmbim4, Tmbim6, Tmc5, Tmc6, Tmc7, Tmc8, Tmcc1, Tmcc2, Tmcc3, Tmco1, Tmco4, Tmco6, Tmed1, Tmed10, Tmed2, Tmed3, Tmed4,
Tmed5, Tmed7, Tmed8, Tmed9, Tmeff1, Tmem100, Tmem101, Tmem106a, Tmem106b, Tmem106c, Tmem107, Tmem108, Tmem109, Tmem11, Tmem115, Tmem116, Tmem117, Tmem120a, Tmem120b, Tmem121, Tmem121b, Tmem123, Tmem126a, Tmem126b, Tmem127,
Tmem128, Tmem129, Tmem131, Tmem131l, Tmem132a, Tmem132e, Tmem135, Tmem138, Tmem140, Tmem143, Tmem144, Tmem147, Tmem14a, Tmem14c, Tmem150a, Tmem150b, Tmem151b, Tmem154, Tmem156, Tmem158, Tmem160, Tmem161a, Tmem161b, Tmem163, Tmem164,
Tmem165, Tmem167, Tmem167b, Tmem168, Tmem169, Tmem170, Tmem170b, Tmem175, Tmem176a, Tmem176b, Tmem177, Tmem179b, Tmem18, Tmem181a, Tmem183a, Tmem184b, Tmem184c, Tmem185a, Tmem185b, Tmem186, Tmem19, Tmem191, Tmem192, Tmem198, Tmem198b,
Tmem201, Tmem203, Tmem208, Tmem209, Tmem214, Tmem216, Tmem217, Tmem218, Tmem219, Tmem220, Tmem221, Tmem222, Tmem223, Tmem229b, Tmem230, Tmem231, Tmem232, Tmem234, Tmem237, Tmem238, Tmem240, Tmem242, Tmem243, Tmem245, Tmem248,
Tmem25, Tmem256, Tmem258, Tmem259, Tmem26, Tmem260, Tmem263, Tmem266, Tmem267, Tmem268, Tmem270, Tmem33, Tmem35b, Tmem38a, Tmem38b, Tmem39a, Tmem39b, Tmem40, Tmem41a, Tmem41b, Tmem42, Tmem43, Tmem44, Tmem50a, Tmem50b,
Tmem52, Tmem53, Tmem59, Tmem59l, Tmem60, Tmem62, Tmem63a, Tmem63b, Tmem64, Tmem65, Tmem67, Tmem68, Tmem69, Tmem70, Tmem71, Tmem74, Tmem79, Tmem80, Tmem82, Tmem86a, Tmem87a, Tmem87b, Tmem8b, Tmem9, Tmem91,
Tmem94, Tmem9b, Tmf1, Tmie, Tmigd3, Tmod1, Tmod3, Tmpo, Tmppe, Tmprss15, Tmsb10, Tmsb15b1, Tmsb15l, Tmsb4x, Tmt1a, Tmt1b, Tmtc1, Tmtc2, Tmtc3, Tmtc4, Tmub1, Tmub2, Tmx1, Tmx2, Tmx3,
Tmx4, Tnf, Tnfaip1, Tnfaip3, Tnfaip8, Tnfaip8l1, Tnfaip8l2, Tnfaip8l3, Tnfrsf11a, Tnfrsf12a, Tnfrsf13b, Tnfrsf13c, Tnfrsf14, Tnfrsf18, Tnfrsf19, Tnfrsf1a, Tnfrsf1b, Tnfrsf21, Tnfrsf22, Tnfrsf23, Tnfrsf25, Tnfrsf26, Tnfrsf8, Tnfrsf9, Tnfsf10,
Tnfsf11, Tnfsf12, Tnfsf14, Tnfsf8, Tnfsf9, Tnfsfm13, Tnik, Tnip1, Tnip2, Tnk2, Tnks, Tnks2, Tnni1, Tnni2, Tnni3, Tnnt1, Tnpo1, Tnpo2, Tnpo3, Tnr, Tnrc18, Tnrc6a, Tnrc6b, Tnrc6c, Tns1,
Tns3, Tob1, Tob2, Toe1, Togaram1, Togaram2, Tollip, Tom1, Tom1l2, Tomm20, Tomm22, Tomm34, Tomm40, Tomm40l, Tomm5, Tomm6, Tomm7, Tomm70a, Tomt, Top1, Top1mt, Top2a, Top2b, Top3a, Top3b,
Topbp1, Topors, Tor1a, Tor1aip1, Tor1aip2, Tor1b, Tor2a, Tor3a, Tor4a, Tox, Tox2, Tox3, Tox4, Tpbgl, Tpcn1, Tpcn2, Tpd52, Tpd52l2, Tpgs1, Tpgs2, Tph1, Tph2, Tpi1, Tpk1, Tpm1,
Tpm3, Tpm4, Tpmt, Tpp2, Tppp, Tpr, Tpra1, Tprg1l, Tprkb, Tprn, Tpst2, Tpt1, Tpx2, Tra2a, Tra2b, Trabd, Trabd2b, Tradd, Traf1, Traf2, Traf3, Traf3ip2, Traf3ip3, Traf4, Traf5,
Traf6, Traf7, Trafd1, Traip, Traj17, Traj18, Traj19, Traj20, Traj21, Traj22, Traj23, Traj24, Traj25, Traj26, Traj31, Traj32, Traj33, Traj34, Traj37, Traj40, Traj41, Traj42, Traj43, Traj44, Traj45,
Traj46, Traj47, Traj48, Traj49, Traj50, Traj52, Traj53, Traj56, Traj57, Traj58, Traj59, Traj6, Traj7, Trak2, Tram1, Tram2, Trap1, Trappc1, Trappc10, Trappc11, Trappc12, Trappc13, Trappc14, Trappc2, Trappc2b,
Trappc2l, Trappc3, Trappc3l, Trappc4, Trappc6a, Trappc6b, Trappc8, Trappc9, Trat1, Trav1, Trav10d, Trav12-1, Trav12-3, Trav13-1, Trav13-2, Trav13-4-dv7, Trav13-5, Trav13d-4, Trav13n-4, Trav14-1, Trav14-2, Trav14-3, Trav14n-3, Trav15-1-dv6-1, Trav16,
Trav17, Trav18, Trav19, Trav2, Trav21-dv12, Trav23, Trav3-1, Trav3-3, Trav3-4, Trav4-3, Trav4-4-dv10, Trav5-4, Trav6-4, Trav6-7-dv9, Trav6d-3, Trav6n-6, Trav7-1, Trav7-6, Trav9-2, Trav9-4, Trbc1, Trbc2, Trbj1-1, Trbj1-2, Trbj1-3,
Trbj1-4, Trbj1-5, Trbj1-6, Trbj1-7, Trbj2-1, Trbj2-2, Trbj2-3, Trbj2-4, Trbj2-5, Trbj2-7, Trbv1, Trbv12-1, Trbv12-2, Trbv13-1, Trbv13-2, Trbv13-3, Trbv14, Trbv16, Trbv17, Trbv19, Trbv2, Trbv20, Trbv23, Trbv26, Trbv29,
Trbv3, Trbv31, Trbv5, Trdj1, Trdmt1, Trdv1, Trdv2-1, Trdv2-2, Trdv5, Trem1, Treml2, Trex1, Trf, Trgc1, Trgj2, Trgv1, Trgv4, Trgv6, Trgv7, Triap1, Trib1, Trib2, Trib3, Trim11, Trim12c,
Trim13, Trim14, Trim15, Trim16, Trim17, Trim2, Trim21, Trim23, Trim24, Trim25, Trim26, Trim27, Trim28, Trim3, Trim30a, Trim30b, Trim30d, Trim32, Trim34a, Trim34b, Trim35, Trim36, Trim37, Trim39, Trim41,
Trim44, Trim45, Trim46, Trim47, Trim56, Trim59, Trim6, Trim67, Trim68, Trim69, Trim7, Trim8, Trim80, Trim9, Trio, Triobp, Trip10, Trip11, Trip12, Trip13, Trip4, Trip6, Triqk, Trir, Trit1,
Trmo, Trmt1, Trmt10a, Trmt10b, Trmt10c, Trmt11, Trmt112, Trmt13, Trmt1l, Trmt2a, Trmt2b, Trmt44, Trmt5, Trmt6, Trmt61a, Trmu, Trnau1ap, Trnp1, Trnt1, Troap, Trp53, Trp53bp1, Trp53bp2, Trp53i11, Trp53i13,
Trp53inp1, Trp53inp2, Trp53rka, Trp53rkb, Trpa1, Trpc3, Trpc4, Trpc4ap, Trpm1, Trpm2, Trpm4, Trpm7, Trpm8, Trps1, Trpt1, Trpv2, Trrap, Trub2, Tsacc, Tsc1, Tsc2, Tsc22d1, Tsc22d2, Tsc22d3, Tsc22d4,
Tsen15, Tsen2, Tsen34, Tsen54, Tsfm, Tsg101, Tsga10, Tshr, Tshz1, Tshz2, Tsku, Tsn, Tsnax, Tsnaxip1, Tspan13, Tspan14, Tspan17, Tspan18, Tspan2, Tspan3, Tspan31, Tspan32, Tspan33, Tspan4, Tspan5,
Tspan6, Tspan7, Tspan8, Tspan9, Tspear, Tspo, Tspoap1, Tspyl1, Tspyl2, Tspyl3, Tspyl4, Tsr1, Tsr2, Tsr3, Tssc4, Tssk6, Tst, Tstd2, Tstd3, Ttbk2, Ttc1, Ttc12, Ttc13, Ttc14, Ttc16,
Ttc17, Ttc19, Ttc21a, Ttc21b, Ttc24, Ttc27, Ttc28, Ttc3, Ttc32, Ttc33, Ttc34, Ttc38, Ttc39a, Ttc39b, Ttc39c, Ttc39d, Ttc4, Ttc41, Ttc5, Ttc7, Ttc7b, Ttc8, Ttc9c, Ttf1, Ttf2,
Tti1, Tti2, Ttk, Ttl, Ttll1, Ttll11, Ttll12, Ttll13, Ttll4, Ttll5, Ttll7, Ttll9, Ttpal, Ttyh1, Ttyh3, Tuba1a, Tuba1b, Tuba1c, Tuba4a, Tuba8, Tubb2a, Tubb2b, Tubb4b, Tubb5, Tubd1,
Tube1, Tubg1, Tubg2, Tubgcp2, Tubgcp3, Tubgcp4, Tubgcp5, Tubgcp6, Tufm, Tuft1, Tulp3, Tulp4, Tusc1, Tusc2, Tusc3, Tut1, Tut4, Tut7, Tvp23b, Twf1, Twf2, Twnk, Twsg1, Txk, Txlna,
Txlnb, Txlng, Txn1, Txn2, Txndc11, Txndc12, Txndc15, Txndc16, Txndc17, Txndc5, Txndc9, Txnip, Txnl1, Txnl4a, Txnl4b, Txnrd1, Txnrd2, Txnrd3, Tyms, Tyro3, Tyrobp, Tysnd1, Tyw1, Tyw2, Tyw3,
Tyw5, Tzmp1, U2af1, U2af1l4, U2af2, U2surp, Uaca, Uap1, Uap1l1, Uba1, Uba2, Uba3, Uba5, Uba52, Uba6, Uba7, Ubac1, Ubac2, Ubald1, Ubald2, Ubap1, Ubap2, Ubap2l, Ubash3a, Ubash3b,
Ubb, Ubc, Ube2a, Ube2b, Ube2c, Ube2d1, Ube2d2a, Ube2d3, Ube2e1, Ube2e2, Ube2e3, Ube2f, Ube2g1, Ube2g2, Ube2h, Ube2i, Ube2j1, Ube2j2, Ube2k, Ube2l3, Ube2l6, Ube2m, Ube2n, Ube2o, Ube2q1,
Ube2q2, Ube2ql1, Ube2r2, Ube2s, Ube2t, Ube2v1, Ube2v2, Ube2w, Ube2z, Ube3a, Ube3b, Ube3c, Ube3d, Ube4a, Ube4b, Ubfd1, Ubiad1, Ubl3, Ubl4a, Ubl5, Ubl7, Ublcp1, Ubn1, Ubn2, Ubox5,
Ubp1, Ubqln1, Ubqln2, Ubqln4, Ubr1, Ubr2, Ubr3, Ubr4, Ubr5, Ubr7, Ubtd1, Ubtd2, Ubxn1, Ubxn11, Ubxn2a, Ubxn2b, Ubxn4, Ubxn6, Ubxn7, Ubxn8, Uchl1, Uchl3, Uchl5, Uck1, Uck2,
Uckl1, Ucp2, Uevld, Ufc1, Ufd1, Ufl1, Ufm1, Ufsp1, Ufsp2, Ugcg, Ugdh, Uggt1, Uggt2, Ugp2, Ugt2a1, Uhmk1, Uhrf1, Uhrf2, Uimc1, Ulbp1, Ulk1, Ulk2, Ulk3, Ulk4, Umad1,
Umps, Unc119, Unc119b, Unc13a, Unc13b, Unc13d, Unc45a, Unc50, Unc5a, Unc5b, Unc5cl, Unc93b1, Ung, Unk, Unkl, Upb1, Upf1, Upf2, Upf3a, Upf3b, Upk1a, Upp2, Uprt, Uqcc1, Uqcc2,
Uqcc3, Uqcc4, Uqcc5, Uqcc6, Uqcr10, Uqcr11, Uqcrb, Uqcrc1, Uqcrc2, Uqcrfs1, Uqcrh, Uqcrq, Urb1, Urb2, Urgcp, Uri1, Urm1, Urod, Uros, Usb1, Use1, Usf1, Usf2, Usf3, Ush1g,
Ush2a, Uso1, Usp1, Usp10, Usp11, Usp12, Usp14, Usp15, Usp16, Usp18, Usp19, Usp2, Usp20, Usp21, Usp22, Usp24, Usp25, Usp27x, Usp28, Usp3, Usp30, Usp31, Usp32, Usp33, Usp34,
Usp35, Usp36, Usp37, Usp38, Usp39, Usp4, Usp40, Usp42, Usp43, Usp45, Usp46, Usp47, Usp48, Usp49, Usp5, Usp53, Usp6nl, Usp8, Usp9x, Uspl1, Ust, Utp11, Utp14a, Utp14b, Utp15,
Utp18, Utp20, Utp23, Utp25, Utp3, Utp4, Utp6, Uty, Uvrag, Uvssa, Uxs1, Uxt, Vac14, Vamp1, Vamp2, Vamp3, Vamp4, Vamp5, Vamp8, Vangl1, Vangl2, Vapa, Vapb, Vars1, Vars2,
Vash1, Vash2, Vasp, Vat1, Vav1, Vav2, Vav3, Vbp1, Vcan, Vcf1, Vcf2, Vcl, Vcp, Vcpip1, Vcpkmt, Vdac1, Vdac2, Vdac3, Vdr, Vegfa, Vegfb, Vegfc, Vezf1, Vezt, Vgf,
Vgll4, Vhl, Vim, Vipas39, Vipr1, Vipr2, Virma, Vkorc1, Vkorc1l1, Vldlr, Vma12, Vma21, Vma22, Vmac, Vmn1r191, Vmn1r4, Vmp1, Vopp1, Vpreb1a, Vpreb1b, Vpreb3, Vps11, Vps13a, Vps13b, Vps13c,
Vps13d, Vps16, Vps18, Vps25, Vps26a, Vps26b, Vps26c, Vps28, Vps29, Vps33a, Vps33b, Vps35, Vps35l, Vps36, Vps37a, Vps37b, Vps37c, Vps37d, Vps39, Vps45, Vps4a, Vps4b, Vps50, Vps51, Vps52,
Vps53, Vps54, Vps72, Vps8, Vps9d1, Vrk1, Vrk2, Vrk3, Vsig10, Vsir, Vta1, Vti1a, Vti1b, Vtn, Vwa1, Vwa3b, Vwa5a, Vwa8, Vwf, Wac, Wapl, Wars1, Wars2, Was, Wasf1,
Wasf2, Washc1, Washc2, Washc3, Washc4, Washc5, Wasl, Wbp1, Wbp11, Wbp1l, Wbp2, Wbp4, Wdcp, Wdfy1, Wdfy2, Wdfy3, Wdfy4, Wdhd1, Wdpcp, Wdr1, Wdr11, Wdr12, Wdr13, Wdr18, Wdr19,
Wdr24, Wdr25, Wdr26, Wdr3, Wdr31, Wdr33, Wdr35, Wdr36, Wdr37, Wdr38, Wdr4, Wdr41, Wdr43, Wdr44, Wdr45, Wdr45b, Wdr46, Wdr47, Wdr48, Wdr5, Wdr53, Wdr54, Wdr55, Wdr59, Wdr5b,
Wdr6, Wdr62, Wdr7, Wdr70, Wdr73, Wdr74, Wdr75, Wdr76, Wdr77, Wdr81, Wdr82, Wdr83, Wdr83os, Wdr89, Wdr90, Wdr91, Wdr93, Wdsub1, Wdtc1, Wee1, Wfdc10, Wfdc13, Wfdc21, Wfdc3, Wfikkn2,
Wfs1, Whamm, Whr1, Whrn, Wif1, Wipf1, Wipf2, Wipi1, Wipi2, Wiz, Wls, Wnk1, Wnk2, Wnk4, Wnt1, Wnt10a, Wnt11, Wnt5b, Wnt7a, Wnt7b, Wnt9a, Wrap53, Wrap73, Wrn, Wrnip1,
Wsb1, Wsb2, Wscd1, Wtap, Wwc2, Wwox, Wwp1, Wwp2, Xab2, Xaf1, Xbp1, Xdh, Xiap, Xirp1, Xk, Xkr5, Xkr6, Xkr8, Xkrx, Xlr4a, Xlr4b, Xlr4c, Xndc1, Xntrpc, Xpa,
Xpc, Xpnpep1, Xpnpep2, Xpnpep3, Xpo1, Xpo4, Xpo5, Xpo6, Xpo7, Xpot, Xpr1, Xrcc1, Xrcc2, Xrcc3, Xrcc4, Xrcc5, Xrcc6, Xrn1, Xrn2, Xrra1, Xtbd1, Xxylt1, Xylb, Xylt1, Xylt2,
Yae1d1, Yaf2, Yap1, Yars1, Yars2, Ybey, Ybx1, Ybx2, Ybx3, Ydjc, Yeats2, Yeats4, Yes1, Yif1a, Yif1b, Yipf1, Yipf2, Yipf3, Yipf4, Yipf5, Yipf6, Yjefn3, Yju2, Yju2b, Ykt6,
Ylpm1, Yme1l1, Yod1, Ypel1, Ypel2, Ypel3, Ypel5, Yrdc, Ythdc1, Ythdf1, Ythdf2, Ythdf3, Ywhab, Ywhae, Ywhag, Ywhah, Ywhaq, Ywhaz, Yy1, Yy2, Zap70, Zbbx, Zbed3, Zbed4, Zbed6,
Zbp1, Zbtb1, Zbtb10, Zbtb11, Zbtb12, Zbtb14, Zbtb16, Zbtb17, Zbtb18, Zbtb2, Zbtb20, Zbtb21, Zbtb22, Zbtb24, Zbtb25, Zbtb26, Zbtb3, Zbtb33, Zbtb34, Zbtb35, Zbtb37, Zbtb38, Zbtb39, Zbtb4, Zbtb40,
Zbtb41, Zbtb42, Zbtb43, Zbtb44, Zbtb45, Zbtb46, Zbtb48, Zbtb49, Zbtb5, Zbtb6, Zbtb7a, Zbtb7b, Zbtb7c, Zbtb8a, Zbtb8os, Zbtb9, Zc2hc1a, Zc2hc1c, Zc3h10, Zc3h11a, Zc3h12a, Zc3h12b, Zc3h12c, Zc3h12d, Zc3h13,
Zc3h14, Zc3h15, Zc3h18, Zc3h3, Zc3h4, Zc3h6, Zc3h7a, Zc3h7b, Zc3h8, Zc3hav1, Zc3hav1l, Zc3hc1, Zc4h2, Zcchc10, Zcchc12, Zcchc14, Zcchc17, Zcchc18, Zcchc2, Zcchc24, Zcchc4, Zcchc7, Zcchc8, Zcchc9, Zcrb1,
Zcwpw1, Zdhhc12, Zdhhc13, Zdhhc14, Zdhhc16, Zdhhc17, Zdhhc18, Zdhhc2, Zdhhc20, Zdhhc21, Zdhhc23, Zdhhc24, Zdhhc3, Zdhhc4, Zdhhc5, Zdhhc6, Zdhhc7, Zdhhc8, Zdhhc9, Zeb1, Zeb2, Zer1, Zfand1, Zfand2a, Zfand2b,
Zfand3, Zfand4, Zfand5, Zfand6, Zfas1, Zfat, Zfc3h1, Zfhx2, Zfhx3, Zfp1, Zfp1003, Zfp1006, Zfp1007, Zfp1008, Zfp101, Zfp105, Zfp106, Zfp109, Zfp11, Zfp110, Zfp111, Zfp112, Zfp113, Zfp114, Zfp119a,
Zfp119b, Zfp12, Zfp120, Zfp128, Zfp13, Zfp141, Zfp142, Zfp143, Zfp146, Zfp148, Zfp157, Zfp160, Zfp169, Zfp174, Zfp180, Zfp182, Zfp184, Zfp185, Zfp189, Zfp2, Zfp202, Zfp207, Zfp212, Zfp213, Zfp217,
Zfp219, Zfp229, Zfp235, Zfp236, Zfp239, Zfp24, Zfp248, Zfp251, Zfp26, Zfp260, Zfp263, Zfp266, Zfp267, Zfp268, Zfp27, Zfp273, Zfp276, Zfp277, Zfp28, Zfp280b, Zfp280c, Zfp280d, Zfp281, Zfp282, Zfp286,
Zfp287, Zfp292, Zfp3, Zfp30, Zfp300, Zfp316, Zfp318, Zfp319, Zfp322a, Zfp324, Zfp326, Zfp329, Zfp335, Zfp341, Zfp346, Zfp35, Zfp354b, Zfp354c, Zfp358, Zfp36, Zfp362, Zfp365, Zfp367, Zfp369, Zfp36l1,
Zfp382, Zfp383, Zfp384, Zfp385a, Zfp385c, Zfp386, Zfp39, Zfp395, Zfp397, Zfp398, Zfp40, Zfp407, Zfp408, Zfp41, Zfp410, Zfp414, Zfp418, Zfp420, Zfp422, Zfp426, Zfp428, Zfp429, Zfp438, Zfp442, Zfp444,
Zfp446, Zfp449, Zfp451, Zfp455, Zfp456, Zfp457, Zfp458, Zfp459, Zfp46, Zfp462, Zfp467, Zfp472, Zfp473, Zfp493, Zfp507, Zfp51, Zfp511, Zfp512, Zfp512b, Zfp513, Zfp516, Zfp518a, Zfp518b, Zfp521, Zfp523,
Zfp524, Zfp526, Zfp54, Zfp551, Zfp553, Zfp558, Zfp560, Zfp563, Zfp566, Zfp568, Zfp57, Zfp574, Zfp575, Zfp579, Zfp58, Zfp580, Zfp583, Zfp592, Zfp593, Zfp595, Zfp597, Zfp598, Zfp599, Zfp60, Zfp605,
Zfp606, Zfp607b, Zfp608, Zfp609, Zfp61, Zfp612, Zfp617, Zfp618, Zfp619, Zfp62, Zfp622, Zfp623, Zfp628, Zfp629, Zfp637, Zfp638, Zfp639, Zfp64, Zfp644, Zfp646, Zfp65, Zfp652, Zfp653, Zfp655, Zfp658,
Zfp661, Zfp663, Zfp664, Zfp667, Zfp668, Zfp672, Zfp677, Zfp68, Zfp687, Zfp688, Zfp689, Zfp69, Zfp691, Zfp692, Zfp696, Zfp7, Zfp703, Zfp704, Zfp706, Zfp707, Zfp708, Zfp709, Zfp710, Zfp712, Zfp715,
Zfp719, Zfp729a, Zfp729b, Zfp738, Zfp74, Zfp740, Zfp746, Zfp747, Zfp747l1, Zfp748, Zfp758, Zfp759, Zfp760, Zfp763, Zfp764, Zfp764l1, Zfp768, Zfp770, Zfp771, Zfp777, Zfp784, Zfp786, Zfp787, Zfp788, Zfp790,
Zfp799, Zfp800, Zfp808, Zfp809, Zfp81, Zfp810, Zfp82, Zfp820, Zfp821, Zfp825, Zfp827, Zfp830, Zfp839, Zfp84, Zfp846, Zfp85, Zfp850, Zfp865, Zfp866, Zfp868, Zfp87, Zfp871, Zfp874a, Zfp874b, Zfp879,
Zfp882, Zfp90, Zfp91, Zfp93, Zfp932, Zfp933, Zfp935, Zfp938, Zfp94, Zfp940, Zfp942, Zfp943, Zfp944, Zfp945, Zfp946, Zfp947, Zfp948, Zfp949, Zfp950, Zfp951, Zfp952, Zfp953, Zfp954, Zfp956, Zfp958,
Zfp959, Zfp961, Zfp963, Zfp970, Zfp971, Zfp974, Zfp975, Zfp976, Zfp984, Zfp988, Zfp994, Zfp995, Zfpl1, Zfpm1, Zfpm2, Zfr, Zfr2, Zfx, Zfyve1, Zfyve16, Zfyve19, Zfyve21, Zfyve26, Zfyve27, Zfyve28,
Zfyve9, Zgpat, Zgrf1, Zhx1, Zhx2, Zhx3, Zic4, Zic5, Zik1, Zkscan1, Zkscan14, Zkscan16, Zkscan17, Zkscan2, Zkscan3, Zkscan4, Zkscan5, Zkscan6, Zkscan7, Zkscan8, Zmat1, Zmat2, Zmat3, Zmat5, Zmiz1,
Zmiz2, Zmpste24, Zmym1, Zmym2, Zmym3, Zmym4, Zmym5, Zmym6, Zmynd10, Zmynd11, Zmynd12, Zmynd15, Zmynd19, Zmynd8, Znfx1, Zng1, Znhit1, Znhit2, Znhit3, Znhit6, Znrd2, Znrf1, Znrf2, Znrf3, Zpbp,
Zpbp2, Zpr1, Zranb1, Zranb2, Zranb3, Zrsr2, Zrsr2-ps1, Zscan12, Zscan2, Zscan20, Zscan21, Zscan22, Zscan25, Zscan29, Zswim1, Zswim3, Zswim4, Zswim5, Zswim6, Zswim7, Zswim8, Zswim9, Zup1, Zw10, Zwilch,
Zwint, Zxdc, Zyg11b, Zyx, Zzef1, Zzz3
